negative regulation of nuclear-transcribed mRNA poly(A) tail shortening (GO:0060212)
Homo sapiens, miEAA, GO Annotations indirect mature

microRNAs (167):
hsa-miR-299-5p, hsa-miR-3924, hsa-miR-449c-5p, hsa-miR-3916, hsa-miR-6808-5p, hsa-miR-2392, hsa-miR-520b-3p, hsa-miR-106b-5p, hsa-miR-423-3p, hsa-miR-17-5p, hsa-miR-20a-5p, hsa-miR-218-5p, hsa-miR-2682-5p, hsa-miR-4423-3p, hsa-miR-510-5p, hsa-miR-181b-5p, hsa-miR-548ah-3p, hsa-miR-629-5p, hsa-miR-1305, hsa-miR-380-3p, hsa-miR-6887-5p, hsa-miR-2276-5p, hsa-miR-3201, hsa-miR-4639-5p, hsa-miR-26a-5p,
hsa-miR-8066, hsa-miR-641, hsa-miR-4476, hsa-miR-186-5p, hsa-miR-337-3p, hsa-miR-302e, hsa-miR-4699-3p, hsa-miR-3134, hsa-miR-5006-3p, hsa-miR-1262, hsa-miR-5589-5p, hsa-miR-92b-3p, hsa-miR-625-5p, hsa-miR-4701-3p, hsa-miR-30a-5p, hsa-miR-335-3p, hsa-miR-4317, hsa-miR-6759-3p, hsa-miR-4318, hsa-miR-6792-5p, hsa-miR-3200-5p, hsa-miR-338-5p, hsa-miR-6795-5p, hsa-miR-590-3p, hsa-miR-410-3p,
hsa-miR-6506-5p, hsa-miR-26b-5p, hsa-miR-519d-5p, hsa-miR-520c-3p, hsa-miR-34b-5p, hsa-miR-6885-3p, hsa-miR-302f, hsa-miR-32-5p, hsa-miR-548aq-3p, hsa-miR-4755-5p, hsa-miR-20b-5p, hsa-miR-642a-5p, hsa-miR-6876-5p, hsa-miR-6807-5p, hsa-miR-1266-5p, hsa-miR-302b-3p, hsa-miR-520a-3p, hsa-miR-30c-5p, hsa-miR-4731-5p, hsa-miR-196b-3p, hsa-miR-299-3p, hsa-miR-302c-3p, hsa-miR-6823-5p, hsa-miR-548aj-3p, hsa-miR-101-3p,
hsa-miR-498-5p, hsa-miR-215-5p, hsa-miR-7109-5p, hsa-miR-4518, hsa-miR-6892-3p, hsa-miR-4438, hsa-miR-4465, hsa-miR-4775, hsa-miR-129-5p, hsa-miR-3613-3p, hsa-miR-6748-5p, hsa-miR-7107-5p, hsa-miR-520h, hsa-miR-5089-5p, hsa-miR-6893-5p, hsa-miR-6885-5p, hsa-miR-96-5p, hsa-miR-10a-5p, hsa-miR-202-5p, hsa-miR-4424, hsa-miR-384, hsa-miR-520e-3p, hsa-miR-7151-3p, hsa-miR-363-3p, hsa-miR-1277-5p,
hsa-miR-1297, hsa-miR-328-5p, hsa-miR-181c-5p, hsa-miR-4735-5p, hsa-miR-5697, hsa-miR-6083, hsa-miR-769-3p, hsa-miR-6516-3p, hsa-miR-411-5p, hsa-miR-4668-5p, hsa-miR-16-2-3p, hsa-miR-519d-3p, hsa-miR-192-5p, hsa-miR-190a-3p, hsa-miR-6504-3p, hsa-miR-570-3p, hsa-miR-625-3p, hsa-miR-383-3p, hsa-miR-548ae-3p, hsa-miR-1234-3p, hsa-miR-93-5p, hsa-miR-373-3p, hsa-miR-92a-3p, hsa-miR-137-3p, hsa-miR-3907,
hsa-miR-520g-3p, hsa-miR-302d-3p, hsa-miR-367-3p, hsa-miR-582-5p, hsa-miR-3163, hsa-miR-1910-3p, hsa-miR-6759-5p, hsa-miR-6793-5p, hsa-miR-520d-3p, hsa-miR-578, hsa-miR-548j-3p, hsa-miR-548x-3p, hsa-miR-30d-5p, hsa-miR-195-3p, hsa-miR-181a-5p, hsa-miR-4641, hsa-miR-106b-3p, hsa-miR-372-3p, hsa-miR-25-3p, hsa-miR-619-5p, hsa-miR-181d-5p, hsa-miR-4791, hsa-miR-6074, hsa-miR-4719, hsa-miR-106a-5p,
hsa-miR-4682, hsa-miR-142-3p, hsa-miR-6872-3p, hsa-miR-5011-5p, hsa-miR-512-3p, hsa-miR-889-3p, hsa-miR-302a-3p, hsa-miR-1278, hsa-miR-940, hsa-miR-548am-3p, hsa-miR-30e-5p, hsa-miR-6736-5p, hsa-miR-6511a-5p, hsa-miR-526b-3p, hsa-miR-30b-5p, hsa-miR-3685, hsa-miR-6839-3p
